# Nck2

Organism: Mus musculus
Source: miEAA, miRTarBase mature

microRNAs (8):
mmu-miR-410-3p, mmu-miR-344e-3p, mmu-miR-467f, mmu-miR-669f-3p, mmu-miR-466f-3p, mmu-miR-344d-3p, mmu-miR-369-3p, mmu-miR-374b-5p
